# Woodhouse-Sakati syndrome

Organism: Homo sapiens
Source: Orphanet rare diseases and associated genes

Woodhouse-Sakati syndrome is a multisystemic disorder characterized by hypogonadism, alopecia, diabetes mellitus, intellectual deficit and extrapyramidal signs with choreoathetoid movements and dystonia.

Associated genes (1):
- DCAF17 (DDB1 and CUL4 associated factor 17): disease-causing germline mutation(s), PMID:29574468

Identifier: ORPHA:3464
Parent terms: is a Neurodegeneration with brain iron accumulation; is a Rare disorder with dystonia and other neurologic or systemic manifestation; is a Rare syndromic intellectual disability without multiple congenital anomalies/dysmorphic syndrome; is a Rare disorder with multisystemic involvement and congenital hypogonadotropic hypogonadism; is a Rare disorder with hypergonadotropic hypogonadism; is a Rare genetic diabetes mellitus; is a Other rare diabetes mellitus
